Organism: Saccharomyces cerevisiae S288C
Source: Gene Ontology annotations
Aspect: molecular function
Evidence codes: IDA direct assay; IEA electronic annotation; IMP mutant phenotype

Genes annotated directly (1):
- CCC2 (Cu(2+)-transporting P-type ATPase CCC2): enables, IDA PMID:15078884; IMP PMID:7708696; IEA

Genes annotated directly: enables, IEA (6):
- YPK9 (putative acid anhydride hydrolase)
- ENA2 (Na(+)-exporting P-type ATPase ENA2)
- ENA1 (Na(+)/Li(+)-exporting P-type ATPase ENA1)
- PCA1 (cation-transporting P-type ATPase PCA1)
- PMR1 (Ca(2+)/Mn(2+)-transporting P-type ATPase PMR1)
- ENA5 (putative Na(+)-exporting P-type ATPase ENA5)

Further genes annotated to more specific terms (27):
- VMA7 (H(+)-transporting V1 sector ATPase subunit F)
- STV1 (H(+)-transporting V0 sector ATPase subunit a)
- VMA10 (H(+)-transporting V1 sector ATPase subunit G)
- VMA4 (H(+)-transporting V1 sector ATPase subunit E)
- PMA2 (H(+)-exporting P2-type ATPase PMA2)
- VPH1 (H(+)-transporting V0 sector ATPase subunit a)
- YCF1 (ATP-binding cassette glutathione S-conjugate transporter YCF1)
- YPR170W-B (uncharacterized protein)
- VMA2 (H(+)-transporting V1 sector ATPase subunit B)
- VMA1 (H(+)-transporting V1 sector ATPase subunit A)
- VMA3 (H(+)-transporting V0 sector ATPase subunit c)
- VMA11 (H(+)-transporting V0 sector ATPase subunit c')
- VMA5 (H(+)-transporting V1 sector ATPase subunit C)
- ATP4 (F1F0 ATP synthase subunit 4)
- PMC1 (calcium-transporting ATPase PMC1)
- PMA1 (H(+)-exporting P2-type ATPase PMA1)
- ATP3 (F1F0 ATP synthase subunit gamma)
- ATP2 (F1F0 ATP synthase subunit beta)
- VMA8 (H(+)-transporting V1 sector ATPase subunit D)
- VMA6 (H(+)-transporting V0 sector ATPase subunit d)
- VMA9 (H(+)-transporting V0 sector ATPase subunit e)
- VMA16 (H(+)-transporting V0 sector ATPase subunit c'')
- VOA1 (Voa1p)
- YOR1 (ATP-binding cassette transporter YOR1)
- PFK1 (6-phosphofructokinase subunit alpha)
- VMA13 (H(+)-transporting V1 sector ATPase subunit H)
- PFK2 (6-phosphofructokinase subunit beta)

GO term: ATPase-coupled monoatomic cation transmembrane transporter activity
Enables the transfer of a solute or solutes from one side of a membrane to the other according to the reaction: ATP + H2O + cation(out) = ADP + phosphate + cation(in).
Identifier: GO:0019829
Synonyms: ATP-dependent cation transmembrane transporter activity; cation-transporting ATPase activity
Parent terms: is a monoatomic cation transmembrane transporter activity; is a active monoatomic ion transmembrane transporter activity; is a ATPase-coupled transmembrane transporter activity
Child terms with annotated genes: P-type calcium transporter activity (2); P-type cadmium transporter activity (3); P-type proton-exporting transporter activity (3); P-type sodium transporter activity (3); P-type potassium transmembrane transporter activity (3); ABC-type cadmium transporter activity (2); proton-transporting ATPase activity, rotational mechanism (22); P-type monovalent copper transporter activity (1); P-type manganese transporter activity (1)
